# positive regulation of leukocyte proliferation

Organism: Mus musculus
Source: Gene Ontology annotations
Aspect: biological process
Evidence codes: IBA biological aspect of ancestor; IEA electronic annotation; ISO sequence orthology

Any process that activates or increases the frequency, rate or extent of leukocyte proliferation.

Genes annotated directly (6):
- Csf1r (colony stimulating factor 1 receptor): involved in, ISO
- Csf2 (colony stimulating factor 2 (granulocyte-macrophage)): involved in, IEA; ISO
- Csf2ra (colony stimulating factor 2 receptor, alpha, low-affinity (granulocyte-macrophage)): involved in, ISO
- Csf2rb (colony stimulating factor 2 receptor, beta, low-affinity (granulocyte-macrophage)): involved in, IBA; ISO
- Csf2rb2 (colony stimulating factor 2 receptor, beta 2, low-affinity (granulocyte-macrophage)): involved in, IBA; ISO
- Jak2 (Janus kinase 2): involved in, IEA; ISO

Further genes annotated to more specific terms (167):
Cd81 Sash3 Zp3 Tlr9 Il7 Stat5a Gpr183 Il2 Mpl Ccl19 Il6st Coro1a Cd3e Wnt3a Tnfsf4 Nckap1l Traf6 Gpam Bmi1 Peli1 Cd55 Btnl2 Lyn Ocstamp Cd209e
Rps3 Foxp3 Il12rb2 Cd38 Ccl5 Cd274 Cd40 Tnfrsf13c Selenok Ripk2 Tfrc Nfatc2 Ccdc88b Il12rb1 Fgf10 Tnfsf13 Cd320 Prlr Pnp Atad5 Vav3 Cd244a Cd4 H2-DMb1 Cd28
Cd1d1 Ighd Xcl1 Nck2 Irs2 Igf2 Ager Nck1 Stat5b Dhps Tcf3 Il23a Nr5a2 Tgfbr2 Blm Il3 Aif1 Tirap Syk Tyk2 Cd59a Il34 Tlr4 Havcr2 Ptprc
Slc7a1 Adk Slc4a1 Il1a Cd209a Cd59b Il2ra Anxa1 Mif Ccr7 Flt3l Lep Cd209c Hes1 Ptpn22 Fadd Rasal3 Cd74 Cd46 Slamf1 Pycard Il1b Il4 Pth Nmbr
Icosl Btk Il12b Gsk3b Il15 Il23r Il5 Spta1 Ighm Tacr1 Prkcq Bcl6 H2-DMb2 Cdkn1a Il6 Cd86 Igfbp2 Igf1 Carmil2 Tac1 Cd276 Clcf1 St6gal1 Cd24a Ppp3ca
Chrnb2 Mef2c Jak3 Nmb Card11 Bcl2 Vtcn1 Tnfsf13b Myd88 Tnfrsf4 Hmgb1 Shh Il21 Il13 Ifng Kitl Mapk1 Cd80 Cd55b Csf1 Cd6 Mapk3 Ccr2 Dnaja3 Irgm1
Itgal Efnb1 Spn Zfp335 Cd40lg Ptk2 Ticam1 Slc39a10 Ada Pdcd1lg2 Vcam1 Zap70 Tnfsf9 Ephb2 Il12a Il18 Epo

Identifier: GO:0070665
Synonyms: up regulation of leukocyte proliferation; up-regulation of leukocyte proliferation; upregulation of leukocyte proliferation
Parent terms: is a positive regulation of cell population proliferation; is a regulation of leukocyte proliferation
Regulates: positively regulates leukocyte proliferation
Child terms with annotated genes: positive regulation of mononuclear cell proliferation (156); positive regulation of mast cell proliferation (4); positive regulation of osteoclast proliferation (6); positive regulation of macrophage proliferation (6)
